# TOM complex

Organism: Macaca mulatta
Source: Gene Ontology annotations
Aspect: cellular component
Evidence codes: IBA biological aspect of ancestor; IEA electronic annotation

A large mitochondrial outer membrane translocase complex that mediates transport of proteins into mitochondrial compartments. TOM transports beta-barrel precursors across the outer membrane and the sorting and assembly machinery (SAM complex) inserts them into the target membrane.

Genes annotated directly (3):
- A0A5F7ZBG3: part of, IBA
- TRABD (TraB domain containing): part of, IEA
- MUL1 (mitochondrial E3 ubiquitin protein ligase 1): part of, IEA

Identifier: GO:0140596
Synonyms: translocase of the outer mitochondrial membrane
Parent terms: is a mitochondrial outer membrane translocase complex
